Gene set: stage 5 chronic kidney disease
Species: Homo sapiens
Database: Harmonizome dataset HPO Gene-Disease Associations
Link: http://compbio.charite.de/hpoweb/showterm?id=HP:0003774
Set type: phenotype
Association: gene-phenotype associations by mapping disease genes to disease phenotypes
Measurement: association by data aggregation

Genes (37):
- AHI1 (Abelson helper integration site 1)
- CD151 (CD151 molecule (Raph blood group))
- CEP290 (centrosomal protein 290)
- CEP83 (centrosomal protein 83)
- CFHR5 (complement factor H related 5)
- COL4A3 (collagen type IV alpha 3 chain)
- COL4A4 (collagen type IV alpha 4 chain)
- COL4A5 (collagen type IV alpha 5 chain)
- COQ8B (coenzyme Q8B)
- CTNS (cystinosin, lysosomal cystine transporter)
- DGKE (diacylglycerol kinase epsilon)
- FAN1 (FANCD2 and FANCI associated nuclease 1)
- FN1 (fibronectin 1)
- GLIS2 (GLIS family zinc finger 2)
- HNF1B (HNF1 homeobox B)
- IFT140 (intraflagellar transport 140)
- IFT43 (intraflagellar transport 43)
- INF2 (inverted formin 2)
- INVS (inversin)
- IQCB1 (IQ motif containing B1)
- LAMB2 (laminin subunit beta 2)
- MMUT (methylmalonyl-CoA mutase)
- MUC1 (mucin 1, cell surface associated)
- MYH9 (myosin heavy chain 9)
- NEK8 (NIMA related kinase 8)
- NPHP1 (nephrocystin 1)
- NPHP4 (nephrocystin 4)
- NPHS2 (NPHS2 stomatin family member, podocin)
- PAX2 (paired box 2)
- PLCE1 (phospholipase C epsilon 1)
- RAD51C (RAD51 paralog C)
- SLC7A7 (solute carrier family 7 member 7)
- TMEM67 (transmembrane protein 67)
- TTC21B (tetratricopeptide repeat domain 21B)
- WDR19 (WD repeat domain 19)
- WT1 (WT1 transcription factor)
- XPNPEP3 (X-prolyl aminopeptidase 3)
